Organism: Caenorhabditis elegans
Source: Alliance of Genome Resources curated wild-type expression (part 14 of 18)
Further genes annotated only to more specific terms: 1231

Genes expressed here, continued:
- cox-6A: (adult Ce, in situ reporter) PMID:15338614; (larva Ce, in situ reporter) PMID:15338614
- scd-2: (larva Ce, in situ reporter) PMID:15338614; (adult Ce, in situ reporter) PMID:15338614
- T20F5.7: (Nematoda Life Stage, in situ reporter) PMID:16049479
- lsm-1: (Nematoda Life Stage, in situ reporter) PMID:26150554; (Nematoda Life Stage, in situ reporter) PMID:18692039
- sre-37: (L2 larva Ce, in situ reporter) PMID:11997343; (L1 larva Ce, in situ reporter) PMID:11997343
- bli-1: (L4 larva Ce, RT-PCR) PMID:24569038; (L4 larva Ce, in situ reporter) PMID:24569038; 4 more
- denn-4: (adult Ce, in situ reporter) PMID:15338614; (Nematoda Life Stage, in situ reporter) PMID:29079669; 1 more
- col-19: (adult hermaphrodite Ce, in situ reporter) PMID:12619137; (L4-adult molt Ce, in situ reporter) PMID:7671811; 11 more
- decr-1.1: (larva Ce, in situ reporter) PMID:15338614; (adult Ce, in situ reporter) PMID:15338614
- sre-6: (adult Ce, in situ reporter) PMID:15338614; (larva Ce, in situ reporter) PMID:15338614
- ztf-6: (L2 larva Ce, in situ reporter) PMID:16777607; (L2 larva Ce, in situ reporter) PMID:17244357; 11 more
- gln-2: (adult Ce, RNA in situ) PMID:16854972
- magu-3: (adult Ce, in situ reporter) PMID:15338614; (larva Ce, in situ reporter) PMID:15338614
- pqn-35: (L4 larva Ce, in situ reporter) PMID:11997343; (adult Ce, in situ reporter) PMID:11997343; 2 more
- cbpl-1 (Cortactin-binding protein-2 N-terminal domain-containing protein): (larva Ce, in situ reporter) PMID:15338614; (adult Ce, in situ reporter) PMID:15338614; 1 more
- ceh-27: (larva Ce, in situ reporter) PMID:15338614; (adult Ce, in situ reporter) PMID:17244357; 7 more
- usp-46: (Nematoda Life Stage, in situ reporter) PMID:32587090; (Nematoda Life Stage, in situ reporter) PMID:21273419
- snr-6: (Nematoda Life Stage, immunohistochemistry) PMID:12225665; (adult Ce, immunohistochemistry) PMID:12225665; 1 more
- glb-6: (adult Ce, in situ reporter) PMID:11997343; (L3 larva Ce, in situ reporter) PMID:11997343; 5 more
- inx-1: (Nematoda Life Stage, in situ reporter) PMID:24130800; (L2 larva Ce, in situ reporter) PMID:19621339; 5 more
- lad-2: (L4 larva Ce, immunohistochemistry) PMID:18195110; (Nematoda Life Stage, immunohistochemistry) PMID:18195110; 11 more
- tsp-14: (Nematoda Life Stage, in situ reporter) PMID:35089916; (Nematoda Life Stage, expression assay) PMID:31988138; 1 more
- wdr-5.2: (larva Ce, in situ reporter) PMID:15338614; (adult Ce, in situ reporter) PMID:15338614
- cdh-3: (L4 larva Ce, in situ reporter) PMID:14516686; (all stages Ce, in situ reporter) PMID:9012534; 1 more
- spin-1: (adult Ce, in situ reporter) PMID:15338614; (larva Ce, in situ reporter) PMID:15338614
- unc-61: (L2 larva Ce, in situ reporter) PMID:12941631; (Nematoda Life Stage, immunohistochemistry) PMID:11034910; 10 more
- pig-1: (L4 larva Ce, in situ reporter) PMID:16774992; (Nematoda Life Stage, in situ reporter) PMID:26416962; 6 more
- dbl-1: (L1 larva Ce, in situ reporter) PMID:10021351; (L1 larva Ce, in situ reporter) PMID:9847238; 15 more
- nuo-3: (adult Ce, in situ reporter) PMID:15338614; (larva Ce, in situ reporter) PMID:15338614
- C47E12.10: (adult Ce, in situ reporter) PMID:15338614; (larva Ce, in situ reporter) PMID:15338614
- srz-45: (larva Ce, in situ reporter) PMID:15338614; (adult Ce, in situ reporter) PMID:15338614
- F21H7.3: (1.5-fold embryo Ce, in situ reporter) PMID:17848203; (L1 larva Ce, in situ reporter) PMID:17848203; 7 more
- ned-8: (embryo Ce, immunohistochemistry) PMID:13679921; (Nematoda Life Stage, immunohistochemistry) PMID:13679921; 1 more
- nxf-1: (Nematoda Life Stage, immunohistochemistry) PMID:20223759; (all stages Ce, in situ reporter) PMID:31525188; 1 more
- sri-25: (adult Ce, in situ reporter) PMID:15338614
- syx-3 (Putative syntaxin-3): (Nematoda Life Stage, in situ reporter) PMID:21613542
- hphd-1: (adult Ce, in situ reporter) PMID:15338614; (larva Ce, in situ reporter) PMID:15338614
- lin-49: (L1 larva Ce, in situ reporter) PMID:10648230; (L4 larva Ce, in situ reporter) PMID:10648230; 4 more
- adt-3: (larva Ce, in situ reporter) PMID:15338614; (adult Ce, in situ reporter) PMID:15338614
- sdhb-1: (adult Ce, in situ reporter) PMID:15338614; (larva Ce, in situ reporter) PMID:15338614
- rab-39: (adult Ce, in situ reporter) PMID:24098140; (larva Ce, in situ reporter) PMID:24098140
- dcp-66 (Transcription factor dcp-66): (adult Ce, in situ reporter) PMID:15338614; (larva Ce, in situ reporter) PMID:15338614
- trap-2 (Translocon-associated protein subunit beta): (L3 larva Ce, in situ reporter) PMID:17244357; (L4 larva Ce, in situ reporter) PMID:17244357; 5 more
- cpb-1: (Nematoda Life Stage, immunohistochemistry) PMID:11040214; (L4 larva Ce, immunohistochemistry) PMID:11040214
- cdh-10: (L2 larva Ce, in situ reporter) PMID:11997343; (L1 larva Ce, in situ reporter) PMID:11997343; 3 more
- gtl-2: (Nematoda Life Stage, in situ reporter) PMID:20221407
- mboa-1: (larva Ce, in situ reporter) PMID:15338614; (adult Ce, in situ reporter) PMID:15338614
- gss-1 (Glutathione synthetase): (larva Ce, in situ reporter) PMID:15338614; (adult Ce, in situ reporter) PMID:15338614
- cct-6 (T-complex protein 1 subunit zeta): (embryo Ce, in situ reporter) PMID:11997343
- mab-20: (elongating embryo Ce, in situ reporter) PMID:10648234; (postembryonic Ce, in situ reporter) PMID:10648234; 2 more
- let-607: (embryo Ce, in situ reporter) PMID:17244357; (L1 larva Ce, in situ reporter) PMID:17244357; 8 more
- csc-1 (Chromosome segregation and cytokinesis defective protein 1): (Nematoda Life Stage, immunohistochemistry) PMID:12707312
- srv-4: (larva Ce, in situ reporter) PMID:15338614
- hda-3: (Nematoda Life Stage, in situ reporter) PMID:31920157; (Nematoda Life Stage, immunohistochemistry) PMID:16525063
- F59B2.11: (L1 larva Ce, RNA in situ) PMID:7581456; (L2 larva Ce, RNA in situ) PMID:7581456; 3 more
- atf-8: (L4 larva Ce, in situ reporter) PMID:17244357; (larva Ce, in situ reporter) PMID:15338614; 6 more
- rad-51: (Nematoda Life Stage, immunohistochemistry) PMID:12684824; (Nematoda Life Stage, immunohistochemistry) PMID:16964178; 1 more
- vps-25: (Nematoda Life Stage, immunohistochemistry) PMID:26906413
- sdz-31: (blastula embryo Ce, in situ reporter) PMID:15581881
- mir-260: (L3 larva Ce, RT-PCR) PMID:23599497; (embryo Ce, RT-PCR) PMID:23599497; 4 more
- F13B12.1: (larva Ce, in situ reporter) PMID:21611156; (larva Ce, in situ reporter) PMID:15338614; 3 more
- nas-9: (adult Ce, in situ reporter) PMID:15338614; (larva Ce, in situ reporter) PMID:15338614
- let-2: (adult Ce, immunohistochemistry) PMID:9166416; (L2 larva Ce, immunohistochemistry) PMID:9166416; 6 more
- smrc-1: (Nematoda Life Stage, expression assay) PMID:30794539
- alh-1: (larva Ce, in situ reporter) PMID:15338614; (embryo Ce, in situ reporter) PMID:15338614; 1 more
- nhr-271: (L2 larva Ce, in situ reporter) PMID:17244357; (adult Ce, in situ reporter) PMID:17244357; 4 more
- cox-17: (adult Ce, in situ reporter) PMID:15338614; (larva Ce, in situ reporter) PMID:15338614
- gmd-2 (GDP-mannose 4,6 dehydratase 2): (L2 larva Ce, RT-PCR) PMID:16650000; (L3 larva Ce, RT-PCR) PMID:16650000; 3 more
- rcat-1 (C2H2-type domain-containing protein): (L3 larva Ce, in situ reporter) PMID:17244357; (Nematoda Life Stage, in situ reporter) PMID:22901814; 5 more
- sir-2.3: (embryo Ce, in situ reporter) PMID:23438705; (larva Ce, in situ reporter) PMID:23438705; 2 more
- ain-1: (adult Ce, in situ reporter) PMID:11997343; (Nematoda Life Stage, in situ reporter) PMID:11997343; 10 more
- sepa-1: (Nematoda Life Stage, in situ reporter) PMID:19167332; (bean embryo Ce, immunohistochemistry) PMID:19167332; 4 more
- gsr-1: (Nematoda Life Stage, in situ reporter) PMID:27117030; (L4 larva Ce, in situ reporter) PMID:23593298; 6 more
- col-54: (L2 larva Ce, in situ reporter) PMID:29604168
- gem-4: (L4 larva Ce, in situ reporter) PMID:14573470; (Nematoda Life Stage, in situ reporter) PMID:14573470; 5 more
- csp-1: (adult Ce, RNA in situ) PMID:23505386; (L4 larva Ce, RNA in situ) PMID:23505386
- cah-6: (Nematoda Life Stage, in situ reporter) PMID:22245567; (adult Ce, in situ reporter) PMID:21435556; 8 more
- C50B6.7: (larva Ce, in situ reporter) PMID:15338614; (adult Ce, in situ reporter) PMID:15338614
- wee-1.1: (embryo Ce, in situ reporter) PMID:25181289; (embryo Ce, RT-PCR) PMID:10209262; 2 more
- alg-3: (L4 larva Ce, RT-PCR) PMID:20133686; (adult Ce, RT-PCR) PMID:20133686; 2 more
- cuc-1: (Nematoda Life Stage, in situ reporter) PMID:9862443; (L1 larva Ce, in situ reporter) PMID:9862443; 1 more
- unc-129: (elongating embryo Ce, in situ reporter) PMID:9685266; (L2 larva Ce, in situ reporter) PMID:16458514; 10 more
- glp-1: (Nematoda Life Stage, immunohistochemistry) PMID:8168128; (Nematoda Life Stage, expression assay) PMID:32626848; 27 more
- srx-47: (adult Ce, in situ reporter) PMID:15338614; (larva Ce, in situ reporter) PMID:15338614
- hcp-6: (Nematoda Life Stage, immunohistochemistry) PMID:12080088; (Nematoda Life Stage, immunohistochemistry) PMID:22025633
- dre-1: (adult Ce, in situ reporter) PMID:17336909; (adult Ce, in situ reporter) PMID:15338614; 11 more
- inx-18: (adult Ce, in situ reporter) PMID:19621339; (Nematoda Life Stage, in situ reporter) PMID:24130800; 3 more
- Y37E11B.5: (larva Ce, in situ reporter) PMID:15338614; (adult Ce, in situ reporter) PMID:15338614
- abch-1: (larva Ce, in situ reporter) PMID:15338614; (adult Ce, in situ reporter) PMID:15338614
- lin-66: (Nematoda Life Stage, in situ reporter) PMID:17139256
- cps-6: (Nematoda Life Stage, in situ reporter) PMID:11452313
- ent-2: (L1 larva Ce, in situ reporter) PMID:15371014; (fully-elongated embryo Ce, in situ reporter) PMID:15371014; 5 more
- rnf-121: (Nematoda Life Stage, in situ reporter) PMID:20357004
- anmt-3 (Nicotinamide N-methyltransferase-like): (L4 larva Ce, in situ reporter) PMID:17848203; (adult Ce, in situ reporter) PMID:17848203; 3 more
- mua-6: (L3 larva Ce, in situ reporter) PMID:12204276; (L3 larva Ce, in situ reporter) PMID:14597206; 11 more
- snf-5: (Nematoda Life Stage, in situ reporter) PMID:23580723; (adult Ce, in situ reporter) PMID:15338614; 1 more
- arf-6: (elongating embryo Ce, in situ reporter) PMID:15576487; (gastrulating embryo Ce, in situ reporter) PMID:15576487; 8 more
- klc-1: (Nematoda Life Stage, in situ reporter) PMID:20036653; (Nematoda Life Stage, immunohistochemistry) PMID:20036653
- famh-136: (Nematoda Life Stage, in situ reporter) PMID:21611156
- ari-1.1: (L3 larva Ce, RNA in situ) PMID:16457801; (L3 larva Ce, in situ reporter) PMID:16457801; 15 more
- mab-3: (L4 larva Ce, in situ reporter) PMID:11003845; (L3 larva Ce, in situ reporter) PMID:11003845; 3 more
- nhr-226: (fully-elongated embryo Ce, in situ reporter) PMID:17244357; (L2 larva Ce, in situ reporter) PMID:17244357; 4 more
- fig-1: (fully-elongated embryo Ce, in situ reporter) PMID:18974354; (adult Ce, in situ reporter) PMID:18974354; 1 more
- rpa-2: (embryo Ce, in situ reporter) PMID:17244357; (L1 larva Ce, in situ reporter) PMID:17244357; 4 more
- ceh-10: (adult Ce, in situ reporter) PMID:17244357; (L1 larva Ce, in situ reporter) PMID:17244357; 16 more
- ctsa-1.2: (adult Ce, in situ reporter) PMID:19543383; (L2 larva Ce, in situ reporter) PMID:19543383; 4 more
- phy-3: (adult Ce, RT-PCR) PMID:11891226; (embryo Ce, RT-PCR) PMID:11891226; 5 more
- spe-38: (Nematoda Life Stage, immunohistochemistry) PMID:15930110
- elof-1: (Nematoda Life Stage, in situ reporter) PMID:21611156
- vamp-8: (adult Ce, in situ reporter) PMID:15338614; (larva Ce, in situ reporter) PMID:15338614
- nhr-108: (L3 larva Ce, in situ reporter) PMID:17244357; (L1 larva Ce, in situ reporter) PMID:17244357; 4 more
- Y49G5B.1: (adult Ce, RNA in situ) PMID:16854972
- dop-4: (adult Ce, in situ reporter) PMID:15338614; (larva Ce, in situ reporter) PMID:15338614
- laf-1: (embryo Ce, northern) PMID:19361491; (L4 larva Ce, northern) PMID:19361491; 4 more
- comp-1: (Nematoda Life Stage, in situ reporter) PMID:25789512
- ser-7: (L4 larva Ce, in situ reporter) PMID:12969249; (adult Ce, in situ reporter) PMID:15338614; 5 more
- fdx-2: (larva Ce, in situ reporter) PMID:15338614; (adult Ce, in situ reporter) PMID:15338614
- tsp-17: (Nematoda Life Stage, in situ reporter) PMID:25474638
- F44B9.10: (adult Ce, in situ reporter) PMID:15338614; (larva Ce, in situ reporter) PMID:15338614
- gana-1: (adult Ce, in situ reporter) PMID:15338614; (larva Ce, in situ reporter) PMID:15338614; 1 more
- tbc-16: (adult Ce, in situ reporter) PMID:15338614; (larva Ce, in situ reporter) PMID:15338614
- ceh-36: (fully-elongated embryo Ce, in situ reporter) PMID:17244357; (adult Ce, in situ reporter) PMID:17244357; 12 more
- paqr-1: (L4 larva Ce, in situ reporter) PMID:21712952; (L3 larva Ce, in situ reporter) PMID:21712952; 8 more
- deb-1: (Nematoda Life Stage, immunohistochemistry) PMID:31068058
- dhhc-11: (fully-elongated embryo Ce, in situ reporter) PMID:17244357; (adult Ce, in situ reporter) PMID:17244357; 4 more
- hlh-6: (larva Ce, in situ reporter) PMID:15338614; (adult Ce, in situ reporter) PMID:15338614
- C05C8.7: (larva Ce, in situ reporter) PMID:15338614; (adult Ce, in situ reporter) PMID:15338614
- ztf-8: (Nematoda Life Stage, immunohistochemistry) PMID:25329393; (L4 larva Ce, in situ reporter) PMID:16777607; 10 more
- cwn-1: (L4 larva Ce, in situ reporter) PMID:16930586; (L4 larva Ce, in situ reporter) PMID:16516839; 25 more
- ppw-2: (Nematoda Life Stage, expression assay) PMID:36790166
- pptr-1: (Nematoda Life Stage, in situ reporter) PMID:19249087; (larva Ce, in situ reporter) PMID:15338614; 2 more
- elo-2: (L4 larva Ce, in situ reporter) PMID:12586704; (adult Ce, in situ reporter) PMID:12586704; 4 more
- col-130: (adult Ce, RNA in situ) PMID:16854972
- pqn-82: (larva Ce, in situ reporter) PMID:15338614; (adult Ce, in situ reporter) PMID:15338614
- ric-3: (Nematoda Life Stage, in situ reporter) PMID:11867529
- asna-1 (ATPase asna-1): (L3 larva Ce, in situ reporter) PMID:7581455; (larva Ce, in situ reporter) PMID:15338614; 5 more
- asp-5: (adult Ce, in situ reporter) PMID:15338614; (larva Ce, in situ reporter) PMID:15338614
- srab-10 (G_PROTEIN_RECEP_F1_2 domain-containing protein): (larva Ce, in situ reporter) PMID:15338614; (adult Ce, in situ reporter) PMID:15338614
- C55A6.10: (Nematoda Life Stage, in situ reporter) PMID:21611156
- glt-1: (L3 larva Ce, in situ reporter) PMID:17681948; (L4 larva Ce, in situ reporter) PMID:17681948; 5 more
- gck-4: (larva Ce, in situ reporter) PMID:15338614; (adult Ce, in situ reporter) PMID:15338614
- his-63: (Nematoda Life Stage, in situ reporter) PMID:22901814
- spc-1: (Nematoda Life Stage, in situ reporter) PMID:31462781; (Nematoda Life Stage, expression assay) PMID:37396793; 4 more
- F02E9.1: (Nematoda Life Stage, in situ reporter) PMID:21611156
- ikb-1: (Nematoda Life Stage, in situ reporter) PMID:21611156; (Nematoda Life Stage, expression assay) PMID:32999373
- zig-4: (larva Ce, in situ reporter) PMID:15338614; (adult Ce, in situ reporter) PMID:15338614; 1 more
- M70.5: (adult Ce, in situ reporter) PMID:11997343; (L4 larva Ce, in situ reporter) PMID:11997343; 4 more
- grl-21: (L1 larva Ce, in situ reporter) PMID:17076889; (L4 larva Ce, in situ reporter) PMID:17076889; 5 more
- msp-46: (Nematoda Life Stage, immunohistochemistry) PMID:15975936
- sri-33 (Serpentine Receptor, class I): (adult Ce, in situ reporter) PMID:15338614; (larva Ce, in situ reporter) PMID:15338614
- unc-101: (adult Ce, in situ reporter) PMID:15338614; (larva Ce, in situ reporter) PMID:15338614; 4 more
- cah-1: (1-cell embryo Ce, RT-PCR) PMID:20842438; (Nematoda Life Stage, in situ reporter) PMID:22245567; 7 more
- rps-18: (Nematoda Life Stage, in situ reporter) PMID:28767038
- sld-2: (Nematoda Life Stage, in situ reporter) PMID:24535824; (Nematoda Life Stage, in situ reporter) PMID:33320862; 1 more
- swsn-4: (Nematoda Life Stage, in situ reporter) PMID:22119053; (L1 larva Ce, in situ reporter) PMID:11030341; 2 more
- cfz-2: (Nematoda Life Stage, in situ reporter) PMID:24401370
- cec-6: (all stages Ce, western) PMID:30185429; (Nematoda Life Stage, expression assay) PMID:30185429
- ZK652.8: (larva Ce, in situ reporter) PMID:15338614; (adult Ce, in situ reporter) PMID:15338614
- rplp-2.2: (L1 larva Ce, in situ reporter) PMID:11997343; (embryo Ce, in situ reporter) PMID:11997343; 7 more
- cct-4: (larva Ce, in situ reporter) PMID:15338614; (adult Ce, in situ reporter) PMID:15338614; 1 more
- C32E8.9: (adult Ce, in situ reporter) PMID:15338614; (larva Ce, in situ reporter) PMID:15338614
- rpn-2: (Nematoda Life Stage, immunohistochemistry) PMID:18502617; (L2 larva Ce, in situ reporter) PMID:11997343; 7 more
- hsp-12.1: (Nematoda Life Stage, in situ reporter) PMID:21611156; (Nematoda Life Stage, in situ reporter) PMID:33238119
- par-6 (Partitioning defective protein 6): (Nematoda Life Stage, in situ reporter) PMID:12588843; (embryo Ce, in situ reporter) PMID:12588843; 10 more
- rad-8: (Nematoda Life Stage, in situ reporter) PMID:21895890
- npp-15: (larva Ce, in situ reporter) PMID:15338614; (Nematoda Life Stage, in situ reporter) PMID:27623381; 1 more
- smf-1: (adult Ce, in situ reporter) PMID:19924247; (L4 larva Ce, in situ reporter) PMID:19924247; 6 more
- B0495.9: (adult Ce, in situ reporter) PMID:11997343; (L4 larva Ce, in situ reporter) PMID:11997343; 2 more
- gpa-5: (Nematoda Life Stage, immunohistochemistry) PMID:15342507
- his-72: (L1 larva Ce, in situ reporter) PMID:16846252; (Nematoda Life Stage, expression assay) PMID:29636369; 9 more
- let-7: (L2 larva Ce, RT-PCR) PMID:25319259; (L4 larva Ce, RT-PCR) PMID:15337850; 45 more
- nlp-25: (embryo Ce, in situ reporter) PMID:19875417
- sip-1: (embryo Ce, in situ reporter) PMID:33238119; (adult Ce, immunohistochemistry) PMID:26009280; 5 more
- sre-27: (adult Ce, in situ reporter) PMID:15338614; (larva Ce, in situ reporter) PMID:15338614
- rgs-7: (Nematoda Life Stage, in situ reporter) PMID:15479638; (Nematoda Life Stage, in situ reporter) PMID:22901814
- col-71: (Nematoda Life Stage, in situ reporter) PMID:24569038; (L4 larva Ce, RT-PCR) PMID:24569038; 2 more
- ins-4: (L1 larva Ce, in situ reporter) PMID:11274053; (L4 larva Ce, in situ reporter) PMID:11274053; 6 more
- gcst-1: (larva Ce, in situ reporter) PMID:15338614; (adult Ce, in situ reporter) PMID:15338614
- san-1: (Nematoda Life Stage, immunohistochemistry) PMID:14605367
- Y48G10A.1: (larva Ce, in situ reporter) PMID:15338614; (adult Ce, in situ reporter) PMID:15338614
- sig-7: (L1 larva Ce, in situ reporter) PMID:17499272; (L3 larva Ce, in situ reporter) PMID:17499272; 4 more
- ltah-1.2: (adult Ce, in situ reporter) PMID:15338614; (larva Ce, in situ reporter) PMID:15338614
- fld-1: (Nematoda Life Stage, in situ reporter) PMID:30509349
- sra-6 (Serpentine receptor class alpha-6): (larva Ce, in situ reporter) PMID:15338614; (Nematoda Life Stage, in situ reporter) PMID:33378642; 2 more
- abf-2: (L2 larva Ce, in situ reporter) PMID:11772394; (L4 larva Ce, in situ reporter) PMID:11772394; 12 more
- vps-37: (larva Ce, in situ reporter) PMID:15338614; (adult Ce, in situ reporter) PMID:15338614
- csq-1: (L4 larva Ce, western) PMID:11058082; (postembryonic Ce, RNA in situ) PMID:11058082; 18 more
- pgl-3 (Guanyl-specific ribonuclease pgl-3): (adult Ce, immunohistochemistry) PMID:15238518; (L1 larva Ce, immunohistochemistry) PMID:15238518; 6 more
- somi-1: (comma embryo Ce, in situ reporter) PMID:21979920; (1.5-fold embryo Ce, immunohistochemistry) PMID:21979920; 18 more
- vab-9: (Nematoda Life Stage, immunohistochemistry) PMID:12819787
- cdc-26: (adult Ce, RNA in situ) PMID:16854972
- cdc-5L: (Nematoda Life Stage, in situ reporter) PMID:22901814
- bbs-1: (Nematoda Life Stage, in situ reporter) PMID:15231740; (adult Ce, in situ reporter) PMID:14520415; 10 more
- sel-9: (larva Ce, in situ reporter) PMID:15338614; (adult Ce, in situ reporter) PMID:15338614
- unc-17: (adult Ce, in situ reporter) PMID:11747813; (Nematoda Life Stage, immunohistochemistry) PMID:8342028; 2 more
- tass-1: (Nematoda Life Stage, in situ reporter) PMID:21611156
- efn-4: (Nematoda Life Stage, immunohistochemistry) PMID:12403719; (elongating embryo Ce, immunohistochemistry) PMID:12403719; 8 more
- nid-1 (Nidogen): (Nematoda Life Stage, immunohistochemistry) PMID:11071916; (all stages Ce, RNA in situ) PMID:10753123; 10 more
- sra-35: (larva Ce, in situ reporter) PMID:15338614
- unc-18: (Nematoda Life Stage, in situ reporter) PMID:38716379; (L1 larva Ce, immunohistochemistry) PMID:8398155; 2 more
- rpy-1: (L1 larva Ce, in situ reporter) PMID:15723795; (larva Ce, in situ reporter) PMID:17612406; 3 more
- akt-1: (Nematoda Life Stage, in situ reporter) PMID:9716402; (fully-elongated embryo Ce, in situ reporter) PMID:9716402; 1 more
- spe-27: (adult Ce, RNA in situ) PMID:8722776
- C01G8.1 (uncharacterized protein): (adult Ce, RNA in situ) PMID:16854972
- acdh-11 (Acyl-CoA dehydrogenase family member 11): (larva Ce, in situ reporter) PMID:15338614; (adult Ce, in situ reporter) PMID:15338614
- egl-19: (postembryonic Ce, in situ reporter) PMID:9321386; (larva Ce, in situ reporter) PMID:15338614; 8 more
- kbp-2: (Nematoda Life Stage, immunohistochemistry) PMID:15371340
- rpm-1: (larva Ce, in situ reporter) PMID:15338614; (Nematoda Life Stage, in situ reporter) PMID:10839354; 12 more
- nrx-1: (L3 larva Ce, in situ reporter) PMID:21055481; (Nematoda Life Stage, in situ reporter) PMID:21055481; 7 more
- glb-1: (adult Ce, RNA in situ) PMID:16854972; (L2 larva Ce, RT-PCR) PMID:17916248; 8 more
- vab-3: (L1 larva Ce, in situ reporter) PMID:18313275; (L1 larva Ce, in situ reporter) PMID:17244357; 26 more
- skr-1 (Skp1-related protein): (L3 larva Ce, in situ reporter) PMID:11864566; (L2 larva Ce, in situ reporter) PMID:11864566; 8 more
- atg-13 (Autophagy-related protein 13 homolog): (L2 larva Ce, in situ reporter) PMID:19377305; (L2 larva Ce, in situ reporter) PMID:11997343; 11 more
- wrt-1: (3-fold embryo Ce, in situ reporter) PMID:10523520; (fully-elongated embryo Ce, in situ reporter) PMID:10523520
- nas-1: (adult Ce, in situ reporter) PMID:15338614; (larva Ce, in situ reporter) PMID:15338614
- daf-1: (all stages Ce, western) PMID:10887089; (all stages Ce, in situ reporter) PMID:10887089
- hus-1: (Nematoda Life Stage, in situ reporter) PMID:12445383
- tsp-15: (comma embryo Ce, in situ reporter) PMID:15454573; (2-fold embryo Ce, in situ reporter) PMID:15454573; 3 more
- nas-39: (larva Ce, in situ reporter) PMID:15338614; (adult Ce, in situ reporter) PMID:15338614
- nhr-4: (L3 larva Ce, in situ reporter) PMID:16458514; (larva Ce, in situ reporter) PMID:15338614; 4 more
- zyx-1: (adult Ce, in situ reporter) PMID:15338614; (Nematoda Life Stage, immunohistochemistry) PMID:23427270; 3 more
- F28C6.8: (Nematoda Life Stage, in situ reporter) PMID:16049479
- ppk-1: (larva Ce, in situ reporter) PMID:15338614; (Nematoda Life Stage, in situ reporter) PMID:18037397; 1 more
- ptp-5.1: (L2 larva Ce, in situ reporter) PMID:19528325; (Nematoda Life Stage, in situ reporter) PMID:19528325; 6 more
- gly-15 (Beta-1,3-galactosyl-O-glycosyl-glycoprotein beta-1,6-N-acetylglucosaminyltransferase 3): (L1 larva Ce, in situ reporter) PMID:11744632; (L2 larva Ce, in situ reporter) PMID:11744632; 4 more
- sir-2.4: (Nematoda Life Stage, in situ reporter) PMID:23028355; (larva Ce, in situ reporter) PMID:23028355
- ltd-1: (Nematoda Life Stage, in situ reporter) PMID:12204272; (fully-elongated embryo Ce, in situ reporter) PMID:12204272; 14 more
- trp-2: (larva Ce, in situ reporter) PMID:15338614; (adult Ce, in situ reporter) PMID:15338614
- F57C2.5 (Strictosidine synthase conserved region domain-containing protein): (Nematoda Life Stage, in situ reporter) PMID:21611156
- F10E9.1: (L4 larva Ce, in situ reporter) PMID:21740898; (L2 larva Ce, in situ reporter) PMID:21740898; 4 more
- inso-1: (Nematoda Life Stage, in situ reporter) PMID:21611156
- nekl-4: (Nematoda Life Stage, in situ reporter) PMID:33064774; (Nematoda Life Stage, expression assay) PMID:33064774
- eif-2A: (larva Ce, in situ reporter) PMID:15338614; (adult Ce, in situ reporter) PMID:15338614
- sra-29: (adult Ce, in situ reporter) PMID:15338614; (larva Ce, in situ reporter) PMID:15338614
- rol-8 (Cuticle collagen 6): (adult Ce, expression assay) PMID:2983191; (embryo Ce, expression assay) PMID:2983191; 1 more
- grl-14: (larva Ce, in situ reporter) PMID:15338614
- cup-4: (Nematoda Life Stage, in situ reporter) PMID:15936276
- jud-4: (adult Ce, in situ reporter) PMID:18167306; (L4 larva Ce, in situ reporter) PMID:18167306; 3 more
- mcm-3AP: (adult Ce, in situ reporter) PMID:15338614; (larva Ce, in situ reporter) PMID:15338614
- ceh-44: (fully-elongated embryo Ce, in situ reporter) PMID:17244357; (L4 larva Ce, in situ reporter) PMID:17244357; 7 more
- srz-13 (Serpentine Receptor, class Z): (larva Ce, in situ reporter) PMID:15338614; (adult Ce, in situ reporter) PMID:15338614
- rad-54.L2: (Nematoda Life Stage, in situ reporter) PMID:36445965
- memb-1: (adult Ce, in situ reporter) PMID:11997343; (embryo Ce, in situ reporter) PMID:11997343; 4 more
- aman-2: (L3 larva Ce, in situ reporter) PMID:16864579; (adult Ce, in situ reporter) PMID:16864579; 5 more
- mec-4: (Nematoda Life Stage, in situ reporter) PMID:31995033; (Nematoda Life Stage, immunohistochemistry) PMID:18094248; 1 more
- F47B8.3: (L1 larva Ce, in situ reporter) PMID:11997343; (L3 larva Ce, in situ reporter) PMID:11997343; 3 more
- nape-1: (Nematoda Life Stage, in situ reporter) PMID:25423491
- mir-83: (L1 larva Ce, northern) PMID:12672692; (L1 larva Ce, northern) PMID:18981266; 28 more
- unc-76: (Nematoda Life Stage, immunohistochemistry) PMID:9096408; (all stages Ce, immunohistochemistry) PMID:9096408
- mir-75: (L3 larva Ce, northern) PMID:12672692; (embryo Ce, northern) PMID:12672692; 17 more
- osm-3: (Nematoda Life Stage, immunohistochemistry) PMID:9950681; (Nematoda Life Stage, expression assay) PMID:28479320; 5 more
- R04F11.5: (adult Ce, in situ reporter) PMID:21611156; (adult Ce, in situ reporter) PMID:15338614; 3 more
- sdz-23 (EGF-like domain-containing protein): (blastula embryo Ce, in situ reporter) PMID:15581881
- elpc-1: (Nematoda Life Stage, in situ reporter) PMID:19593383; (Nematoda Life Stage, in situ reporter) PMID:20107598
- acox-1.6: (adult Ce, in situ reporter) PMID:15338614; (larva Ce, in situ reporter) PMID:15338614
- ceh-90: (Nematoda Life Stage, in situ reporter) PMID:22901814; (L2 larva Ce, in situ reporter) PMID:17244357; 6 more
- C13F10.7: (larva Ce, in situ reporter) PMID:15338614; (adult Ce, in situ reporter) PMID:15338614
- mrck-1: (Nematoda Life Stage, expression assay) PMID:27451898
- ptp-3: (L4 larva Ce, immunohistochemistry) PMID:11959824; (adult Ce, immunohistochemistry) PMID:11959824; 13 more
- tra-1: (Nematoda Life Stage, immunohistochemistry) PMID:15294864; (Nematoda Life Stage, immunohistochemistry) PMID:11703944; 11 more
- unc-38 (Acetylcholine receptor subunit alpha-type unc-38): (Nematoda Life Stage, in situ reporter) PMID:16466809
- gpr-2 (G-protein regulator 2): (Nematoda Life Stage, immunohistochemistry) PMID:12730122; (Nematoda Life Stage, immunohistochemistry) PMID:14534135; 1 more
- hst-6: (L4 larva Ce, in situ reporter) PMID:15003172; (adult Ce, in situ reporter) PMID:15003172; 4 more
- T04D3.5: (adult Ce, RNA in situ) PMID:16854972
- rhr-2: (L2 larva Ce, RT-PCR) PMID:16595629; (L4 larva Ce, RT-PCR) PMID:16595629; 5 more
- spr-3: (embryo Ce, in situ reporter) PMID:12668626; (adult Ce, northern) PMID:12668626; 11 more
- pvf-1: (L1 larva Ce, immunohistochemistry) PMID:24004945; (L4 larva Ce, immunohistochemistry) PMID:24004945; 3 more
- daf-2: (adult Ce, immunohistochemistry) PMID:22123849; (adult Ce, RNA in situ) PMID:22359667; 11 more
- mtm-3: (embryo Ce, western) PMID:18393358; (embryo Ce, immunohistochemistry) PMID:18393358; 2 more
- mca-3: (adult Ce, in situ reporter) PMID:17343680; (embryo Ce, in situ reporter) PMID:17343680; 5 more
- F36D4.5: (larva Ce, in situ reporter) PMID:15338614; (adult Ce, in situ reporter) PMID:15338614
- rgs-1: (adult Ce, in situ reporter) PMID:15338614; (larva Ce, in situ reporter) PMID:15338614; 1 more
- spe-4: (adult Ce, immunohistochemistry) PMID:9819355; (Nematoda Life Stage, immunohistochemistry) PMID:9819355
- hlh-8: (adult Ce, immunohistochemistry) PMID:9716413; (Nematoda Life Stage, in situ reporter) PMID:22901814; 13 more
- ugt-8: (adult Ce, in situ reporter) PMID:15338614; (larva Ce, in situ reporter) PMID:15338614
- nhr-68: (embryo Ce, in situ reporter) PMID:11997343; (embryo Ce, in situ reporter) PMID:17244357; 6 more
- mir-266: (adult Ce, in situ reporter) PMID:18981266; (embryo Ce, RT-PCR) PMID:23599497; 8 more
- col-89: (larva Ce, in situ reporter) PMID:15338614; (adult Ce, in situ reporter) PMID:15338614
- sax-3: (L2 larva Ce, in situ reporter) PMID:9458046; (gastrulating embryo Ce, in situ reporter) PMID:9458046; 11 more
- tbc-2: (elongating embryo Ce, in situ reporter) PMID:19542357; (fully-elongated embryo Ce, in situ reporter) PMID:19542357; 8 more
- myrf-2: (Nematoda Life Stage, expression assay) PMID:33950834; (Nematoda Life Stage, in situ reporter) PMID:28441531; 2 more
- fbxa-57 (pseudo): (larva Ce, in situ reporter) PMID:15338614; (adult Ce, in situ reporter) PMID:15338614
- meg-4: (L3 larva Ce, in situ reporter) PMID:11997343; (L4 larva Ce, in situ reporter) PMID:11997343; 5 more
- mig-6 (Papilin): (larva Ce, in situ reporter) PMID:15338614; (L4 larva Ce, in situ reporter) PMID:20805556; 6 more
- eat-16: (Nematoda Life Stage, immunohistochemistry) PMID:19923320; (all stages Ce, in situ reporter) PMID:10421631; 1 more

Structure: C. elegans anatomical entity
An anatomical entity of the nematode Caenorhabditis elegans.
Identifier: WBbt:0000100
Child terms with annotated genes: Cell (4923); Functional system (5725); Anatomy (5205); Nucleus (8)
